Smc3
Mus musculus, miEAA, TransmiR Transcription factors precursor

microRNAs (327):
mmu-let-7a-2, mmu-let-7i, mmu-mir-100, mmu-mir-101a, mmu-mir-101c, mmu-mir-103-2, mmu-mir-1190, mmu-mir-1199, mmu-mir-12178, mmu-mir-12180, mmu-mir-12181, mmu-mir-12184, mmu-mir-12186, mmu-mir-12192, mmu-mir-12193, mmu-mir-12199, mmu-mir-12200, mmu-mir-12201, mmu-mir-124b, mmu-mir-1258, mmu-mir-125b-1, mmu-mir-1264, mmu-mir-126a, mmu-mir-126b, mmu-mir-128-1,
mmu-mir-129-1, mmu-mir-129-2, mmu-mir-1298, mmu-mir-130a, mmu-mir-130b, mmu-mir-132, mmu-mir-133c, mmu-mir-139, mmu-mir-142b, mmu-mir-143, mmu-mir-145a, mmu-mir-146b, mmu-mir-147, mmu-mir-148b, mmu-mir-155, mmu-mir-1668, mmu-mir-17, mmu-mir-1843a, mmu-mir-185, mmu-mir-187, mmu-mir-188, mmu-mir-1893, mmu-mir-1898, mmu-mir-18a, mmu-mir-1903,
mmu-mir-1906-1, mmu-mir-190b, mmu-mir-1911, mmu-mir-1912, mmu-mir-192, mmu-mir-1928, mmu-mir-1931, mmu-mir-1936, mmu-mir-193a, mmu-mir-194-2, mmu-mir-1942, mmu-mir-195a, mmu-mir-1962, mmu-mir-1963, mmu-mir-1968, mmu-mir-196a-1, mmu-mir-196a-2, mmu-mir-196b, mmu-mir-1970c, mmu-mir-1981, mmu-mir-1982, mmu-mir-19a, mmu-mir-19b-1, mmu-mir-20a, mmu-mir-211,
mmu-mir-212, mmu-mir-218-2, mmu-mir-219a-2, mmu-mir-22, mmu-mir-26a-1, mmu-mir-26b, mmu-mir-2861, mmu-mir-290b, mmu-mir-292b, mmu-mir-297a-1, mmu-mir-301b, mmu-mir-3060, mmu-mir-3062, mmu-mir-3064, mmu-mir-3065, mmu-mir-3067, mmu-mir-3073b, mmu-mir-3074-2, mmu-mir-3075, mmu-mir-3084-1, mmu-mir-3086, mmu-mir-3087, mmu-mir-3089, mmu-mir-30c-2, mmu-mir-3102,
mmu-mir-3103, mmu-mir-3106, mmu-mir-330, mmu-mir-331, mmu-mir-342, mmu-mir-3473c, mmu-mir-3473f, mmu-mir-3535, mmu-mir-3552, mmu-mir-3569, mmu-mir-362, mmu-mir-374b, mmu-mir-375, mmu-mir-3960, mmu-mir-3971, mmu-mir-421, mmu-mir-448, mmu-mir-449a, mmu-mir-449b, mmu-mir-449c, mmu-mir-455, mmu-mir-466f-4, mmu-mir-466i, mmu-mir-484, mmu-mir-486b,
mmu-mir-497a, mmu-mir-497b, mmu-mir-499, mmu-mir-500, mmu-mir-501, mmu-mir-505, mmu-mir-5100, mmu-mir-5104, mmu-mir-5104b, mmu-mir-5112, mmu-mir-5121, mmu-mir-5122, mmu-mir-5123, mmu-mir-5130, mmu-mir-5132, mmu-mir-532, mmu-mir-5620, mmu-mir-5626, mmu-mir-5627, mmu-mir-5709, mmu-mir-592, mmu-mir-615, mmu-mir-6236, mmu-mir-6352, mmu-mir-6353,
mmu-mir-6367, mmu-mir-6369, mmu-mir-6372, mmu-mir-6374, mmu-mir-6376, mmu-mir-6380, mmu-mir-6385, mmu-mir-6387, mmu-mir-6391, mmu-mir-6396, mmu-mir-6403, mmu-mir-6405, mmu-mir-6409, mmu-mir-6414, mmu-mir-6516, mmu-mir-6537, mmu-mir-6538, mmu-mir-6539, mmu-mir-6546, mmu-mir-669n, mmu-mir-674, mmu-mir-675, mmu-mir-6769b, mmu-mir-688, mmu-mir-6896,
mmu-mir-6897, mmu-mir-6898, mmu-mir-6899, mmu-mir-6901, mmu-mir-6903, mmu-mir-6905, mmu-mir-6906, mmu-mir-6907, mmu-mir-6914, mmu-mir-6915, mmu-mir-6917, mmu-mir-6919, mmu-mir-6921, mmu-mir-6922, mmu-mir-6923, mmu-mir-6924, mmu-mir-6925, mmu-mir-6926, mmu-mir-6927, mmu-mir-6928, mmu-mir-6929, mmu-mir-6930, mmu-mir-6936, mmu-mir-6939, mmu-mir-694,
mmu-mir-6940, mmu-mir-6944, mmu-mir-6945, mmu-mir-6946, mmu-mir-6950, mmu-mir-6951, mmu-mir-6956, mmu-mir-6958, mmu-mir-6959, mmu-mir-6960, mmu-mir-6963, mmu-mir-6964, mmu-mir-6966, mmu-mir-6967-1, mmu-mir-6967-2, mmu-mir-6968, mmu-mir-697, mmu-mir-6973a, mmu-mir-6973b, mmu-mir-6977, mmu-mir-6978, mmu-mir-6979, mmu-mir-6985, mmu-mir-6986, mmu-mir-6988,
mmu-mir-6989, mmu-mir-6990, mmu-mir-6991, mmu-mir-6993, mmu-mir-6995, mmu-mir-6999, mmu-mir-7001, mmu-mir-7002, mmu-mir-7005, mmu-mir-7006, mmu-mir-7009, mmu-mir-701, mmu-mir-7011, mmu-mir-7012, mmu-mir-7015, mmu-mir-7016, mmu-mir-7019, mmu-mir-7020, mmu-mir-7022, mmu-mir-7023, mmu-mir-7025, mmu-mir-7026, mmu-mir-7028, mmu-mir-7029, mmu-mir-7032,
mmu-mir-7033, mmu-mir-7035, mmu-mir-7037, mmu-mir-7044, mmu-mir-7046, mmu-mir-7049, mmu-mir-705, mmu-mir-7051, mmu-mir-7053, mmu-mir-7055, mmu-mir-7057, mmu-mir-7059, mmu-mir-706, mmu-mir-7062, mmu-mir-7064, mmu-mir-7065, mmu-mir-7066, mmu-mir-7067, mmu-mir-7080, mmu-mir-7081, mmu-mir-7083, mmu-mir-7084, mmu-mir-7115, mmu-mir-7119, mmu-mir-718,
mmu-mir-721, mmu-mir-7212, mmu-mir-7215, mmu-mir-7216, mmu-mir-7218, mmu-mir-7223, mmu-mir-7226, mmu-mir-7227, mmu-mir-7231, mmu-mir-7235, mmu-mir-7237, mmu-mir-7240, mmu-mir-7243, mmu-mir-7578, mmu-mir-759, mmu-mir-760, mmu-mir-762, mmu-mir-764, mmu-mir-7652, mmu-mir-7653, mmu-mir-7660, mmu-mir-7661, mmu-mir-7665, mmu-mir-7671, mmu-mir-7672,
mmu-mir-7676-2, mmu-mir-7677, mmu-mir-7678, mmu-mir-7687, mmu-mir-7688, mmu-mir-770, mmu-mir-7b, mmu-mir-8093, mmu-mir-8097, mmu-mir-8099-1, mmu-mir-8100, mmu-mir-8103, mmu-mir-8104, mmu-mir-8105, mmu-mir-8107, mmu-mir-8109, mmu-mir-8112, mmu-mir-8114, mmu-mir-8115, mmu-mir-8116, mmu-mir-8119, mmu-mir-873a, mmu-mir-876, mmu-mir-9-3, mmu-mir-92a-1,
mmu-mir-92b, mmu-mir-935
